cochlea morphogenesis
Mus musculus, Gene Ontology annotations

The process in which the cochlea is generated and organized.

Identifier: GO:0090103
Parent terms: is a embryonic morphogenesis; part of inner ear morphogenesis; part of cochlea development
Aspect: biological process
Evidence codes: IDA direct assay; IEA electronic annotation; IGI genetic interaction; IMP mutant phenotype; ISO sequence orthology

Genes annotated directly (30):
- Cthrc1 (collagen triple helix repeat containing 1): acts upstream of or within, IGI with Cthrc1 PMID:18606138
- Dvl1 (dishevelled segment polarity protein 1): acts upstream of or within, IGI with Dvl2 PMID:16116426 | involved in, IEA
- Dvl2 (dishevelled segment polarity protein 2): acts upstream of or within, IGI with Dvl1 PMID:16116426; IGI with Dvl3 PMID:19008950 | involved in, IEA
- Dvl3 (dishevelled segment polarity protein 3): acts upstream of or within, IGI with Dvl2 PMID:19008950; IGI with Vangl2 PMID:19008950 | involved in, IEA
- Eya1 (EYA transcriptional coactivator and phosphatase 1): acts upstream of or within, IMP PMID:10072433
- Frzb (frizzled-related protein): acts upstream of or within, IGI with Wnt5a PMID:17433286
- Fzd2 (frizzled class receptor 2): acts upstream of or within, IGI with Vangl2 PMID:20940229
- Gli2 (GLI-Kruppel family member GLI2): acts upstream of or within, IMP PMID:17395647
- Grhl3 (grainyhead like transcription factor 3): acts upstream of or within, IGI with Vangl2 PMID:20643356
- Hoxa1 (homeobox A1): involved in, ISO
- Hpn (hepsin): involved in, IMP PMID:20683358
- Myo3a (myosin IIIA): involved in, IMP PMID:26754646; IEA
- Myo3b (myosin IIIB): involved in, IMP PMID:26754646; IEA
- Nectin1 (nectin cell adhesion molecule 1): involved in, IDA PMID:21798896
- Nectin3 (nectin cell adhesion molecule 3): involved in, IDA PMID:21798896
- Neurog1 (neurogenin 1): involved in, IEA; ISO
- Pax2 (paired box 2): acts upstream of or within, IMP PMID:16916509 | involved in, IGI with Pax8 PMID:20727173; IMP PMID:8951055
- Pou3f4 (POU domain, class 3, transcription factor 4): involved in, IGI with Tbx1 PMID:18231833
- Ptk7 (PTK7 protein tyrosine kinase 7): acts upstream of or within, IMP PMID:20704721
- Rac1 (Rac family small GTPase 1): acts upstream of or within, IMP PMID:20016102
- Six1 (sine oculis-related homeobox 1): acts upstream of or within, IMP PMID:12874121
- Sox9 (SRY (sex determining region Y)-box 9): acts upstream of or within, IMP PMID:20346939
- Tbx1 (T-box 1): acts upstream of or within, IMP PMID:17825816 | involved in, IGI with Pou3f4 PMID:18231833
- Tbx18 (T-box18): acts upstream of or within, IMP PMID:18353863
- Tbx2 (T-box 2): involved in, IMP PMID:33795231
- Tifab (TRAF-interacting protein with forkhead-associated domain, family member B): involved in, IEA; ISO
- Tshr (thyroid stimulating hormone receptor): acts upstream of or within, IMP PMID:10575115
- Vangl2 (VANGL planar cell polarity 2): acts upstream of or within, IMP PMID:16116426; IGI with Wnt5a PMID:17433286; IMP PMID:18606138; IGI with Dvl3 PMID:19008950; 2 more
- Wnt5a (WNT family member 5A): acts upstream of or within, IGI with Vangl2 PMID:17433286; IMP PMID:17433286
- Zeb1 (zinc finger E-box binding homeobox 1): acts upstream of or within, IMP PMID:21980308
